Set: PMC10314436-12864 2023 9491 MOESM1 ESM.xls-Sheet1-NFE2L2 NFE2L2
Species: Homo sapiens
Database: Enrichr library Rummagene transcription factors
Study: PMC10314436
Set type: gene sets mined from supplementary tables of open-access papers
Resource: https://rummagene.com/

Genes (18):
- ATP7A (ATPase copper transporting alpha)
- DLD (dihydrolipoamide dehydrogenase)
- SLC31A1 (solute carrier family 31 member 1)
- PDHB (pyruvate dehydrogenase E1 subunit beta)
- LIAS (lipoic acid synthetase)
- PDHA1 (pyruvate dehydrogenase E1 subunit alpha 1)
- GLS (glutaminase)
- DLAT (dihydrolipoamide S-acetyltransferase)
- GCSH (glycine cleavage system protein H)
- LIPT1 (lipoyltransferase 1)
- MTF1 (metal regulatory transcription factor 1)
- NLRP3 (NLR family pyrin domain containing 3)
- LIPT2 (lipoyl(octanoyl) transferase 2)
- CDKN2A (cyclin dependent kinase inhibitor 2A)
- ATP7B (ATPase copper transporting beta)
- DBT (dihydrolipoamide branched chain transacylase E2)
- DLST (dihydrolipoamide S-succinyltransferase)
- FDX1 (ferredoxin 1)
